Muscle mounding
Homo sapiens, Human Phenotype Ontology gene annotations

Percussion-induced, local prolonged contractions (mounding) in muscle persisting for several seconds.

Identifier: HP:0003719
Parent terms: is a Percussion myotonia

Genes with this phenotype in their diseases (2):
- CAV3 (caveolin 3): rippling muscle disease 2 (OMIM:606072)
- CAVIN1 (caveolae associated protein 1): congenital generalized lipodystrophy type 4 (OMIM:613327, 3/3)

Genes in whose patients this phenotype was looked for and not seen (1):
- PACSIN3 (protein kinase C and casein kinase substrate in neurons 3): congenital myopathy 27 (OMIM:621343, 0/3)
